GCM1 (GCM transcription factor 1)
Homo sapiens, ChEA3 tissue library, other lower GI

Content: genes co-expressed with the factor in samples of this tissue

Co-expressed genes (300):
PGBD4, TMEM192, CYP4F8, CICP27, HSPA4L, CTD-2521M24.4, RIPPLY3, GPATCH1, CPB1, ANKRD20A1, RP11-747H7.1, SH2D3A, HEPACAM, RP11-566K19.12, GFRAL, TRIM72, E2F3P2, RP11-570L14.1, DOCK8-AS1, FAM131A, ARHGEF39, METTL21A, RP11-261C10.7, GPAA1P2, PRRG3,
SLC22A9, LRTOMT, CFHR1, FAM221A, EIF5B, RP11-331G2.6, P2RY11, RP11-235E17.2, HCAR1, EFCAB11, GCNA, GBP1P1, AC136289.1, HRK, GRIN3B, NFS1, RP11-124D2.7, NANOG, RUNDC1, SMYD4, FOXA2, LRRC69, IBA57, MANSC1, PTMAP1,
LARP1B, SELENOS, CTR9, DYDC1, ZC3H12D, TRIML2, RP11-671E7.1, UBE2D4, SYAP1, AC004019.10, CIMIP5, PRRG4, CD200, EID2B, GBA1LP, C2CD4B, YIPF4, LRRC36, EIF3J, ZNF556, SLC35E3, MTDH, TMEM169, AC006978.6, FCRL2,
NMUR1, OOEP, PCDHB1, DNAAF1, AC073065.3, LIN52, LA16C-431H6.6, CFAP157, RSPH3, DRD2, NEK5, NEK8, ZPR1, ZNF665, APOBEC3A, CMTM7, MTND2P12, DUSP28, SLC25A21, RP11-473P24.2, VASH2, MTND1P32, SVIP, MTCO3P13, DIRAS2,
UBXN11, RP4-701O16.5, YPEL1, POLN, WHAMM, SNX22, TUBD1, RP11-307A17.2, LRRC74B, PRR5-ARHGAP8, CD3G, GEMIN6, MPHOSPH8, SMARCA4, ANKRD55, GPM6A, PNPT1, DRC7, VGLL1, RPL17P22, LAMB4, IFT54, VMAC, GIMAP2, SCRG1,
HEBP2, CACNA1A, HNRNPM, PLIN5, PRR22, RSBN1L, FRMPD1, KLK11, TMEM156, DAND5, GLTP, HOXA10-HOXA9, YTHDC1, TMEM213, ABCA3, PORCN, ANKRD30B, IRX3, SYF2, ZNF234, KRT7, MTATP6P1, HNRNPA1P40, TRAPPC2, SYTL1,
SLC25A33, CD72, DNAI1, ZBTB8A, KIR3DX1, ZNF302, CPTP, SERINC2, PALM3, TSPAN1, PDCD6IPP2, GATD1, UPF2, PPP1R13L, CRIP2, CA5A, GABPB2, FAM133B, PLAAT3, GIGYF2, CMTM8, LRRFIP1, ZNF396, SLC1A6, MORN3,
CTB-134H23.3, RAD9A, KIF6, PRPF38B, PIGX, ICA1, CABP4, TTC16, GPAA1P1, ZNF383, AC110926.4, SENP8, MT2A, DAGLB, CCDC163, TMEM40, HFE, BEST1, GPR12, ZNF688, TRIM73, AC005281.1, AC016712.1, BPNT1, HMGB1P5,
DUSP23, RASEF, GPR4, DYNC2I1, TFR2, LTBR, SAG, DPP9, LRRC4C, MRPL41, KCNG4, ZNF713, SLC27A5, TMEM161B, POLR1G, CTC-479C5.12, ZNF674, OTUD6A, AC005176.2, FAM193A, RFC1, TSLIG3C, LBHD1, SSTR2, PRKN,
ZBTB25, ELOCP33, OR7E94P, MOCS3, RP11-567M21.3, SLPI, NCALD, OLA1P2, SLC35E1, MEFV, ZNF101, TSPAN15, ZNF844, TMEM266, PMS2P1, ZNF7, POC1B-GALNT4, SGO2, ATP5ME, AIRIM, GPR82, UCP2, DFFA, MRI1, MT1G,
RP11-231P20.2, MTPAP, ANKRD11, AC074019.2, CABP7, KRT18P47, ID1, BCL7A, AFMID, RP5-1187M17.10, ADGRF1, COX6B2, ZNF321P, RASGRP3, ZNF283, SMIM22, APOF, SLIRP-OT1, ZRSR2, MIF, DYNC1I2, FEM1A, VAMP2, C15orf40, PPIG,
ANKRD36B, C5AR2, ANKRD45, NSRP1, PLPP2, CYP1A2, RP11-362F19.2, ECI1, TBC1D30, EXPH5, RNASE10, ZNF554, ATAD3B, RASGRP4, RHBDD3, RPS6KA2, GNPTG, GADD45GIP1, CYP3A43, DNAH2, MCF2L2, STPG1, CRYZL1, DNAJB13, ZMYND8
